Organism: Mus musculus
Source: MSigDB 2026.2.Mm, Mammalian Phenotype Ontology

Members (114):
- Abl1 (Abl proto-oncogene 1, non-receptor tyrosine kinase)
- Acvrl1 (activin A receptor, type II-like 1)
- Adam17 (a disintegrin and metallopeptidase domain 17)
- Ankrd17 (ankyrin repeat domain 17)
- Ate1 (arginyltransferase 1)
- Atp2a2 (ATPase, Ca++ transporting, cardiac muscle, slow twitch 2)
- Bmp10 (bone morphogenetic protein 10)
- Calr (calreticulin)
- Cap2 (cyclase associated actin cytoskeleton regulatory protein 2)
- Casz1 (castor zinc finger 1)
- Crebbp (CREB binding protein)
- Csde1 (cold shock domain containing E1, RNA binding)
- Csnk2a1 (casein kinase 2, alpha 1 polypeptide)
- Ctcf (CCCTC-binding factor)
- Des (desmin)
- Dll4 (delta like canonical Notch ligand 4)
- Egln1 (egl-9 family hypoxia-inducible factor 1)
- Ep300 (E1A binding protein p300)
- Erbb2 (erb-b2 receptor tyrosine kinase 2)
- Erbb4 (erb-b2 receptor tyrosine kinase 4)
- Ergic2 (ERGIC and golgi 2)
- Ergic3 (ERGIC and golgi 3)
- Fadd (Fas associated via death domain)
- Fbln1 (fibulin 1)
- Fendrr (Foxf1 adjacent non-coding developmental regulatory RNA)
- Fgf16 (fibroblast growth factor 16)
- Fgfr2 (fibroblast growth factor receptor 2)
- Fkbp1a (FK506 binding protein 1a)
- Flrt2 (fibronectin leucine rich transmembrane protein 2)
- Foxh1 (forkhead box H1)
- Foxm1 (forkhead box M1)
- Foxp1 (forkhead box P1)
- Gata4 (GATA binding protein 4)
- Gja1 (gap junction protein, alpha 1)
- Gjc1 (gap junction protein, gamma 1)
- Grk2 (G protein-coupled receptor kinase 2)
- Gys1 (glycogen synthase 1, muscle)
- Hand2 (heart and neural crest derivatives expressed 2)
- Has2 (hyaluronan synthase 2)
- Hcfc1 (host cell factor C1)
- Hey2 (hairy/enhancer-of-split related with YRPW motif 2)
- Hgsnat (heparan-alpha-glucosaminide N-acetyltransferase)
- Hspb7 (heat shock protein family B (small) member 7)
- Htr2b (5-hydroxytryptamine (serotonin) receptor 2B)
- Itgav (integrin alpha V)
- Jarid2 (jumonji and AT-rich interaction domain containing 2)
- Jup (junction plakoglobin)
- Klf3 (Kruppel-like transcription factor 3 (basic))
- Lats2 (large tumor suppressor 2)
- Map3k3 (mitogen-activated protein kinase kinase kinase 3)
- Mapk11 (mitogen-activated protein kinase 11)
- Mapk7 (mitogen-activated protein kinase 7)
- Mecom (MDS1 and EVI1 complex locus)
- Med1 (mediator complex subunit 1)
- Med24 (mediator complex subunit 24)
- Mef2c (myocyte enhancer factor 2C)
- Megf8 (multiple EGF-like-domains 8)
- Men1 (multiple endocrine neoplasia 1)
- Mospd3 (motile sperm domain containing 3)
- Mybpc3 (myosin binding protein C, cardiac)
- Mycn (Mycn proto-oncogene, bHLH transcription factor)
- Myh10 (myosin, heavy polypeptide 10, non-muscle)
- Myl7 (myosin, light polypeptide 7, regulatory)
- Ncoa6 (nuclear receptor coactivator 6)
- Nipbl (NIPBL cohesin loading factor)
- Nkx2-5 (NK2 homeobox 5)
- Nodal (nodal growth differentiation factor)
- Notch1 (notch 1)
- Nprl3 (nitrogen permease regulator-like 3)
- Nr2f2 (nuclear receptor subfamily 2, group F, member 2)
- Nrg1 (neuregulin 1)
- Opa3 (optic atrophy 3)
- Pabir1 (PP2A A alpha (PPP2R1A) and B55A (PPP2R2A) interacting phosphatase regulator 1)
- Pdlim3 (PDZ and LIM domain 3)
- Pikfyve (phosphoinositide kinase, FYVE type zinc finger containing)
- Pkp2 (plakophilin 2)
- Plxnd1 (plexin D1)
- Por (cytochrome p450 oxidoreductase)
- Pparg (peroxisome proliferator activated receptor gamma)
- Rb1cc1 (RB1-inducible coiled-coil 1)
- Rbp4 (retinol binding protein 4, plasma)
- Rbpj (recombination signal binding protein for immunoglobulin kappa J region)
- Rbpms (RNA binding protein gene with multiple splicing)
- Rxra (retinoid X receptor alpha)
- Scn5a (sodium channel, voltage-gated, type V, alpha)
- Shc1 (src homology 2 domain-containing transforming protein C1)
- Shroom3 (shroom family member 3)
- Slc8a1 (solute carrier family 8 (sodium/calcium exchanger), member 1)
- Smad7 (SMAD family member 7)
- Smyd1 (SET and MYND domain containing 1)
- Sptbn1 (spectrin beta, non-erythrocytic 1)
- Srsf5 (serine and arginine-rich splicing factor 5)
- Tead1 (TEA domain family member 1)
- Tek (TEK receptor tyrosine kinase)
- Tgfb2 (transforming growth factor, beta 2)
- Tgfbr3 (transforming growth factor, beta receptor III)
- Thap11 (THAP domain containing 11)
- Tmem100 (transmembrane protein 100)
- Tnnc1 (troponin C, cardiac/slow skeletal)
- Trim37 (tripartite motif-containing 37)
- Ttn (titin)
- Txnrd2 (thioredoxin reductase 2)
- Ubp1 (upstream binding protein 1)
- Vcam1 (vascular cell adhesion molecule 1)
- Vegfa (vascular endothelial growth factor A)
- Wasf2 (WASP family, member 2)
- Wdfy3 (WD repeat and FYVE domain containing 3)
- Wnk1 (WNK lysine deficient protein kinase 1)
- Xbp1 (X-box binding protein 1)
- Xirp1 (xin actin-binding repeat containing 1)
- Xirp2 (xin actin-binding repeat containing 2)
- Ywhae (tyrosine 3-monooxygenase/tryptophan 5-monooxygenase activation protein, epsilon polypeptide)
- Zfp36l1 (zinc finger protein 36, C3H type-like 1)
- Zfpm2 (zinc finger protein, multitype 2)

Set: MP_ABNORMAL_VENTRICLE_MYOCARDIUM_MORPHOLOGY
any structural anomaly of the ventricular part of middle layer of the heart, comprised of involuntary muscle
Exact source: MP:0010499
